# SMALL INTESTINE (BULK TISSUE)

Organism: Homo sapiens
Source: Enrichr library ARCHS4 Tissues
Set type: genes most highly and specifically expressed in a cell line or tissue across uniformly processed public RNA-seq samples
Resource: http://amp.pharm.mssm.edu/archs4

Genes (2315):
EXOC3L4, BMX, MYO1D, SCG2, MISP, MED28P3, FCF1P5, REG3G, ST6GALNAC3, GASK1B, CLEC14A, PRSS2, FREM1, C4B, EXT1, DPYD, PRSS48, ERICH4, HOXD8, GAPDHP42, FAM204BP, AMOT, CMKLR1, ANKRD22, CDC42EP3P1,
TNXB, SLC30A10, SEL1L3, EIF1AXP2, STEAP2, EDAR, ZG16B, RELL1, NRK, F2RL1, KRT19, ZNF112, SLC44A4, SDCBPP1, CASZ1, EDN3, RPL39P5, GAS1, PGGHG, HBA1, KDM8, ONECUT2, UNC5C, PIGR, MME,
STAB1, MTND2P16, ABHD3, RCN3, ELMO3, ROS1, SPNS2, IQCJ-SCHIP1, EHF, GRAMD1C, PLS1, PPP1R26P1, EEIG2, C1QTNF3-AMACR, CR1, FUCA1, PDE9A, CHP2, SACK1B, CD177, ADH1A, PRSS3, BIRC3, CH25H, PDZRN4,
RAB23, PODN, VWF, PCDH20, RAB3C, MMP15, SRPX, CHGA, C7, ERBB3, CAPN5, SMOC2, FHL5, PRR5L, MRGPRF, HMGB3P21, TM4SF4, DPEP1, LDHAL6B, A1CF, NXPE2, H3C3, IGHM, PPP1R3C, H4C11,
KLF3P1, H3C6, KRT25, VWFP1, PLXNB1, CREB3L3, COL4A6, DEFA1, GLTPD2, PARVA, CHL1, PANK3, P2RY2, TMEM117, MTND4P19, PABPC4L, F11, TRIM40, NDNF, MXRA5, MMRN2, MOCS1, SLC5A11, PHETA2, B3GNT8,
HID1, RAB27B, MXRA8, METRNL, C3AR1, IGLC2, KCNQ1, RAB19, P2RY14, UGT8, ANKS4B, OGDHL, BCL2L15, MROH3P, H2BC8, C5, ARMC10P1, CDYL2, ZZEF1, SLC5A1, ZNF407, CCN1, MTCL1, SLC28A1, H3C14,
OSMR, ELN, ITLN2, CYP27A1, KRT18P57, PRDM11, TSHZ2, CALML4, KRT13, FTOP1, FZD5, CACNA2D1, EPHA3, FA2H, H2AC20, GRAMD4, ATP5PDP4, STON1-GTF2A1L, CCDC3, ABCA1, CNGA3, IPMK, HMOX1, CYP3A4, ACOX2,
YES1P1, BDH2, FAT1, CLEC10A, SH3RF1, EHHADH, HEYL, PROS1, EPSTI1, MYRFL, CSRP1, CYTH3, LTK, AQP12A, TEK, ITPRID1, MYLK, ADAMTS14, RIPK3, NDUFAF4P4, GAB1, FMO4, REC114, H4C6, AGR3,
ELOVL7, P2RY4, HRNR, EMP1, TMEM26, TRIM47, SLCO2B1, CICP14, RPS6KA1, PBLD, PLXNA2, TRBV29OR9-2, SLC25A24, MAOB, PID1, RGL1, SULT1E1, ZG16, IGLL5, DIP2C-AS1, TBX10, CCL2, KLK12, PTGER3, CIB2,
SLMAP, LGALS4, LCORL, SPARCL1, IL18R1, LCT, H2AC21, IQGAP3, MBOAT1, LRRK2, FOXA1, GPD1, SIK1, NPC1L1, ITGA5, PRAP1, SPACA4, CFB, GBA3, TM6SF2, PARD3B, USH2A, MYO7B, TLL1, LGR5,
PCDHB18P, SNX33, PRICKLE2, RNASE1, CHSY3, CDK18, PDK4, FGB, AKR1B10, SLC52A3, NPM1P26, MGAM, VAT1L, ADGRG4, AHNAK2, CPED1, SYDE2, PLCH1, H3C1, NR1H3, MYO1C, CSF2RB, C8A, MRO, AFAP1L1,
GPAT3, VPS13D, HOXC4, ANO9, ARHGEF38, IRAG1, BCAS1, ZNF189, LY6H, HSD11B2, TMEM125, ATP1B1, SLC5A12, COL14A1, TJP2, H2AC13, CCRL2, BMP3, STON1, ADGRG6, CACNA1C, DYSF, BTC, TAS2R64P, CLDN2,
RBM22P4, FSTL3, RAPGEF5, PDLIM3, MT1H, AGXT2, MGAM2, ARHGAP12, SULT1A2, EMID1, WDFY4, RGN, PTGFR, AVPR1A, MT1G, TYRO3P, GIPC2, KRTCAP3, ADAMTS15, TYRP1, CD93, CARTPT, EPCAM, SLC39A14, NAT2,
FBN2, AADACP1, PENK, FABP6, OTUD4P1, ANGPTL1, INAVA, MARCO, EPHA7, SLC7A9, PLD1, ASS1, BCL2L10, TSPAN11, ACHE, PCDH1, C1S, ARHGEF37, DENND4C, LAMA3, MUSK, ALOX5, PLB1, LAMA4, ACKR3,
MNX1, SDHAP2, DYRK2, MECOM, SLC26A3, CRB3, SFXN3, GRK5, UGT3A1, SLC22A3, SLC46A3, FCN3, SLC9C1, GJA4, DEPTOR, TTC22, SLC23A1, LGALS2, TAS2R15P, SOD2, UGT1A6, VWA2, MCAM, HNF4A, SLC9A3,
AEBP1, CD209, ZNF823, SGK1, PPP1R1B, LAMA2, KITLG, NDUFB5P2, TCIM, B3GNT7, H3C13, NNMT, KHK, SH3PXD2A, TPM1, NBPF4, CCL19, RAD17P2, SLC30A1, TTC38, NRIP1, PLVAP, FLNB, XPNPEP2, GPR88,
IGSF3, SFN, NGEF, NCKAP5, DLL4, PCYT2, ITGA2, RAB11FIP1P1, NHSL1, OSBPL10, TSPAN15, CYP51A1P3, MEOX2, COL6A4P2, SPINT1, SLC37A4, VPS26BP1, CMTM4, CDH5, ARHGEF5, ANTXR1, SLC67A1-AS, GAPDHP39, NKX2-3, CDC50B,
IRS1, MS4A8, PRSS12, ECM2, FABP2, CCN4, BCO1, FNDC1, MYO15B, PITX2, USH1C, APOBEC4, TMEM171, ZNF436, HKDC1, SLC44A3, COL12A1, STAB2, LRRC19, MMRN1, HNRNPA1P29, PIK3CG, ETV7, CPXM2, RALGAPA1P1,
MAMDC4, H3C11, SH3RF2, CLIC5, MYO6, SLC5A9, EFCC1, PCDHGB3, TMEM150B, C1QTNF7, ESRRA, SPDEF, FZD1, H2AC7, ABCG2, TMEM37, ATP8A2P2, NPY4R, MYH11, COL4A2, FOXL1, RPL23AP23, APOC2, SHROOM3, SACK1G,
FOSL2, ELF3, CCNG1P1, TRPM6, GPX2, AQP1, PRLR, MFSD6L, RGS5, CTBP2P8, PRSS1, CCNL2P1, PAMR1, DENND1B, ZSWIM5, TCF21, PAPPA, CYGB, MST1, FABP5P2, ISY1-RAB43, CEBPA, MKRN5P, MTND4P23, KRT19P4,
CSF1R, H1-3, NET1, KIF26B, ITGB3, GBP1, KRT18P61, CHAT, TAS2R63P, SMPDL3A, TDRD7, TGM2, MTND3P25, PRMT1P1, LY75-CD302, CCL14, HBG2, CLCN5, H2AC4, KCTD3, ZNF536, C3, DDC, AK3P5, ISX,
TECTB, CCL24, B3GALT5, TBC1D3K, KCNS3, PTPRB, RAPGEFL1, H2AC15, OMD, THNSL2, TMEM238L, GEM, HSD17B3, ADTRP, LDHAL6FP, RAMP1, PRR15, PDHA1P1, RAG1, PGM5, TMEM176B, MT1M, MELTF, DGAT2L7P, SOCS6,
CNR1, MMP2, FAT4, H2BC11, SLC22A5, SULT1C3, CLEC3B, SH3BGRL2, GABRB2, STYK1, GDA, ADGRD1, IL22RA1, KCNB2, KRR1P1, MYOF, PARM1, PRSS8, SELENBP1, LUM, NRARP, CASQ2, PLEKHG1, MTMR11, PCSK5,
EDDM3CP, MACC1, HBA2, CTSO, GLP2R, RRBP1, GPRIN2, LMTK1, LAMA5, UGT2A3, IGKV2D-30, MYOM3, SLC2A12, PDLIM1, SMIM5, EDNRB, RTKN, FUT4, FZD4, ZNF768, TNS1, LGALS9B, ECSCR, FAM135A, APOC3,
KNOP1P2, APOA4, ENPP3, SAMD11P1, MAP7, VWA5A, TM4SF1, DOK4, BNC2, STXBP6, ENC1, ETS2, EPS8L2, FOXF1, DHRS11, FBLIM1, HSPA12B, SERPINA3, NID2, MORN5, VMP1, STX19, IGLV2-23, MYLKP1, ITGA6,
H4C4, PKP2, COL6A6, SDR42E1, C1QC, TNFSF10, NIPAL1, SMTN, PIWIL4, ASB13, TMC5, SELENOP, LMO7, SLC3A1, LRATD1, FAM13A, RGMB, MAL2, SLC1A1, HDHD3, ITGA9, EPHB3, REEP1, SLC2A13, GSKIP,
BACE2, SLCO1C1, TRIM2, SEC14L2, RDH10, CYP3A5, LPAR1, REM1, SLC26A2, FKBP10, RETNLB, SOX18, CIR1P2, CMYA5, RPL21P109, ZNF415P1, PLIN4, CDCA4P4, REP15, CDS1, OSR1, MFSD2A, BCHE, TJP3, LAD1,
F13B, BMP5, KDF1, CDKN2B, TLR1, SLC6A14, EFNB1, POPDC2, RAD51AP1P1, ITPR2, BICDL2, VPS13A, IGF1, CDH16, PPP1R14D, H4C13, PRKCZ, RTP4, ATP11B, KIAA1217, MMP12, SORBS1, MDFI, CD2AP, NRBF2P5,
PNLIPRP2, SUSD2, UBD, PHGR1, ANO2, ARHGEF16, CIDEB, FEV, H4C8, IFNE, MST1R, SNAI2, MTUS1, TRPA1, LGALS9C, BLOC1S5-TXNDC5, C1QTNF5, ERN2, NPR1, EVPL, CES3, CCR1, TNFRSF11A, ANKRD50, NUDT19P5,
CYP2S1, HSD17B11, ACVR1B, VNN1, SOX17, TREH, GJB2, H2AC6, GPD1L, RPL7L1P2, RELN, MYO7A, NANOGP6, EPAS1, GPR160, IL17REL, F13A1, OGN, SSUH2, ENPP7P11, HPGD, COL15A1, SCARA5, TLDC2, PKP3,
ZC3H12C, NBL1, DUOX2, RPL17P17, MTND4P20, PLEKHA6, LRRC66, PPARGC1A, SDHDP2, UBE2CP3, ZNF488, H1-2, IL22RA2, ZNF782, ENTPD5, NPY2R, SSTR1, MIER3, MB21D2, CCL21, METTL21AP1, GRB7, PCSK1, RAD17P1, PRIMA1,
GREM1, H2BC7, CDHR2, RBBP8NL, CD163, ANO6, EPHX2, HHLA2, C8G, HTR4, PHB1P12, KARS1P2, MMP3, KRT8P8, OR7E14P, ZBTB7B, HMGB1P23, SERINC2, RASSF10, CLDN3, PPFIBP2, ACY3, ALDH1A3, FREM2, PKLR,
CHMP4C, CYP2W1, ARSDP1, HTRA3, UNC93A, HSPG2, TPMTP2, GLRA4, MEP1A, ASS1P10, ADAP1, COL5A2, GIP, RORC, GLOD5, CEACAM5, ZNF805, SACK1D, RNF133, SHC2, PI4K2B, IGLC3, ADGRA2, CYP2D6, NAGS,
RNF128, GPR20, S100A9, DDI2, GPRIN3, SFRP5, ADGRL2, DCLK3, HOOK1, MAF, KDM7A, TMEM236, CPO, POF1B, SMIM22, RBKS, AKR7A3, GOLT1A, SEPTIN10, H2AC11, H2BC10, SLC18A3, SPRY4, PLAAT2, GUCA2B,
TSPAN13, SLC37A1, SH3PXD2B, FRZB, HYDIN2, CYP2C9, FAM3B, SPSB1, SLCO2A1, FOLH1B, AGR2, TMEM87B, MPZL2, ACKR1, DPYSL3, RALGPS1, ZNF511-PRAP1, RYKP1, MMP19, CALD1, PNCK, AGT, ERBB2, DDAH1, SYNPO,
SULF1, CEACAM6, UNC13B, IL34, LMX1A, SMPD3, PALLD, PALM2AKAP2, CASP7, PI3, TKFC, TACR2, ACE, GK, TC2N, H2BC14, PLAU, YES1, TMEM184A, NPY6RP, H2BC4, MS4A18, TSPAN8, PCP4L1, CHRNA3,
NR1H4, ZNF75BP, OR51E1, MPP7, EGLN3, SLC25A2, GLYCTK, HNF1B, CLCN1, ZNF704, ZC3H12A, BTNL8, SMPX, CARD10, FCGBP, RIMBP3C, CEACAM7, C6, REG1B, CLDN4, NPY4R2, PXDN, ALDH1A1, TIFA, HSPA8P3,
CAPN3, TMIGD1, XDH, CDH17, FAM151A, RPL6P7, SLC22A4, RTEL1P1, CIMAP2, NIBAN2, CRYBG2, LDHAL6EP, TMEM200A, TP53I3, ANO1, PDGFRB, HMGB3P9, RSPO3, JAG1, TINAG, H2AC12, GPC6, EDNRA, ZBED6, EPS8,
ACOT12, SLC25A39P1, ASIC5, GP2, CPS1, PRODH, NID1, GRIK3, NAALADL1, CDC42BPB, CA13, IGHV4-59, FAM20C, AP1M2, FARP2, DUSP16, MUC17, H2BC9, DCHS1, ALDOB, TCP10L2, CCNB2P1, ACVR1C, FCAMR, HIP1R,
TINAGL1, ADCY5, H2BC13, ERRFI1, FPGT, IGSF10, CAV1, SLC22A23, ARHGEF11, DES, DSG2, ATP7B, CLIC6, ADAMTS8, HTR3A, SOAT2, HEPHL1, TMPRSS2, CTAGE8, CYSRT1, OLFM3, NANOGP5, CLDN23, ENTPD7, DNMBP,
CAVIN2, LRRC1, SLC13A1, RPE65, ENPEP, JCAD, GNA14, EGFL6, JUP, SLC2A3P4, FBN1, FDPSP7, GSTA2, RFX6, BCL6B, KIF16B, GPR34, TPT1P10, KLF9, HOXC6, CEACAM18, ZNF608, BCL2L14, ZCCHC24, NTS,
PLSCR4, IGFBP5, TNFRSF14, TPM2, GATA5, GUCY1A2, CTSH, SLC12A2, DDX60, CALR4P, ATP2C2, EPHB2, ANKDD1B, PAPSS2, TPRN, ZNRF2, SLC10A5, ATF3, PLA2G2A, GIMAP8, GSDME, IGFBP4, EBAG9P1, FHIP1B, GULOP,
ROBO4, KRT20, BTF3L4P1, TNFAIP3, FXYD3, TAS2R46, ADAMTS1, NPIPB9, PPP1R16A, LGI2, NGFR, ZFYVE9, STEAP1, CLMP, GGT1, FMN1, RBM22P5, TNRC18P1, PIEZO2, OVOL1, LACC1, SRC, BTNL3, MERTK, HNF4G,
ITPKC, PDE3A, NDFIP2, OR2A4, CLDN7, H2BC3, TRIM80P, TMEM176A, INPP5J, CRISPLD2, GTF2A1L, ATP1A1, CLUH, IL17RE, H3C8, MUC4, OLFML2B, HEPACAM2, IL33R, CDH1, CAPN9, SLC28A3, SCN5A, GREM2, IGSF9,
AKR1C3, EPPK1, TLX1, ADAMTS5, SLC51B, SNED1, THBS2, MET, SLFNL1, DTX4, SERPINA1, F7, TCEA3, TOM1L1, KRT18, TDP2, CDC42EP4, AGTR2, MYO5B, UGT2B17, CRACDL, DLG3, PHETA1, FAM47E-STBD1, NFKBIZ,
TMPRSS15, AOC3, ARF1P2, BMP2KL, SMIM24, FLT4, IRF8, C1QB, GALNT3, HBG1, RNF138P1, GUCY2C, S100A12, H2BC27P, HOXC5, GATA6, FLNA, VDR, CR2, SLC25A25, CFTR, SLAMF6P1, SULT1C2, OSR2, CYP2C18,
PDLIM4, ESPN, MATN2, ATP10B, MOXD1, ADGRL3, EDN2, KRT18P60, COBL, ZDHHC23, S100A11P1, CASP5, MRC1, IGSF23, AKAP1, TAS2R3, LOX, H2AC17, PTGFRN, BCL2L2, APOC4-APOC2, TMEM139, CTNNA3, VIP, SGMS2,
ABCA10, MOB3B, HYAL2, TAS2R43, CAMSAP3, ITPKA, RNF148, EQTN, MTCO1P3, CIDEC, SLC2A2, SIPA1L2, GPC4, H2AC14, EIF4BP5, MALRD1, AQP11, UPK3A, MOGAT2, STUM, DGKQ, FER1L6, PERP, GCG, SLC34A3,
F10, SACK1H, NDRG1, CTAGE9, SRP72P2, PVR, SOSTDC1, SEPTIN8, CTSK, RFLNA, GUCA2A, PDGFD, SEC16B, SHISA3, RLIMP1, OR7E128P, FGF10, ME1, DNASE1, ADAMTS2, RYR2, SIGLEC1, KLHL2P1, AVPI1, PDE5A,
CNTNAP3P2, RASSF6, COL18A1, TEP1, GNA11, YBX2, PLXNA4, SOCS3, LGALS3, TMC4, CTHRC1, CKMT1A, KRT18P15, LAMB3, PLA2G4F, MLN, NIPA2P4, ANG, CA4, FUT3, PLCG2, IMPG1, PDZRN3, NFIL3, ITLN1,
DQX1, POM121L6P, RPL7L1P11, TMEM92, TMEM252, SCT, STAP2, ABCG8, SLC39A5, COL3A1, MMEL1, COL2A1, LAMC1, PIK3C2G, ZDHHC4P1, LRP1, FGL2, GRHL2, FERMT2, ABCA4, IGHV4-39, UGT2B15, TUBAL3, SLC7A7, SVEP1,
PLN, SCGN, SLC6A7, GATA4, MARK2P8, CTAGE4, VIPR1, PPIP5K1, ABHD6, CDC42EP5, MORC4, HCK, EFEMP1, LNX2, KCNK1, PRDM6, CHMP4BP1, CKMT1B, BATF2, OTC, TCP10L3, GJA1, PMP22, DST, BCAR1,
THSD7A, GPR35, ATOH1, MYOCD, CXCL12, DDX18P1, ARSJ, URAD, SHBG, TAC1, SH2D7, SMAD6, SORCS1, TAGLN, SLC40A1, KRT18P63, PDSS1P1, OTOP2, FAM3C, KRT2, SPON1, SLC17A8, ITGA1, ST6GALNAC1, TGFBR3,
BDKRB2, DMBT1, RNF186, SMG1P6, TCEA1P3, RAPH1, FILIP1, FAM13C, LMOD1, FGFR4, TNC, TENM3, ADAMTSL1, SLC35E1P1, KCNN3, ASPM, CTAGE3P, SH3BP1, TBC1D9, REG1A, EPB41L5, AKR7L, PLEKHG6, ARL4AP1, MYH15,
CDH11, SLC18A1, GPC3, EGFLAM, FRAS1, COL6A5, MTHFD1P1, ST6GALNAC5, BMP2, SULT1A4, SLC35D2, TMEM100, BLNK, COL17A1, PSMD10P1, RXFP4, MGAT4A, GALNT18, KCNMA1, TFF1, CCDC68, RPS3P2, SMG1P3, QRSL1P3, TNS2,
KLF5, SP6, LRRC32, ELOA3DP, FCHO2, METTL24, MYRIP, FUT2, GASK1A, COL1A1, ADAM33, NEO1, JCHAIN, NR5A2, DNAH1, KRT8P36, PTPN21, SRMP2, HMGN2P35, IGF2, MMP8, LRCH2, TAS2R31, H3C12, CYP2C19,
SVIL, AGAP1, LIF, SF3A3P2, NDUFB1, MT1E, PFKFB2, KCTD12, ARSL, MXD1, DPT, CCL15, RIMBP2, CTSE, AQP10, DIO3, ARHGEF28, ST14, PPP1R8P1, MRPL37P1, CYP2J2, CDHR5, PPP1R12B, GSTA1, HGD,
S100G, RARRES1, ASPN, FAM110C, FOXA3, H1-4, HCG4P7, ABHD17C, EGFR, LIMS2, SLC35G1, DNASE1L3, UHRF2P1, ADGRB3, GALNT8, VEGFA, ARHGAP20, CDH19, VWA1, S100P, ITGB4, TRABD2B, TTC39B, TMEM198, BNIP3P40,
KAZALD1, ID1, RAMP3, HNF1A, PDZK1, MID2, IFNLR1, LGR4, SAMD5, TMEM253, APLNR, FGF7, GAREM1, CXCL2, SYNM, GALNT4, KRT8, KRT89P, RAP1GAP, SDR16C5, H2AC18, CCK, RBM47, FN1, RARB,
IGFBP3, PRSS51, PCLO, MGP, CHRM4, ASAP2, TNFSF15, FAM177B, TSPAN1, SMLR1, CASK, TWF1, ROR2, ABCC6P1, CXCL14, REG4, ARRDC4, PRDM16, EPB41L3, MUC3A, EHBP1L1, NKX3-2, CPA2, GCNT4, MYH14,
FAHD2P1, FDCSP, SLC7A2, CHRDL2, SLC27A2, SUGCT, WIF1, AQP12B, COL4A1, H2BC17, TFF3, RPL7L1P3, EDN1, LIMA1, KLRF2, WNK2, PRPH, CDX2, OFD1P17, SEMA3G, MALL, AKAP12, SERPINF2, IRF6, CEBPD,
FZD7, RHOU, SELE, KRT8P31, HAND2, IL18RAP, NOX1, UBTD2, KCNJ13, TLX2, ZNF792, MUC5B, CLCA4, AADAC, GFRA1, PRKG2, TATDN1P1, CASKIN2, CDCP1, SYNPO2, PGK2, RBP2, DPP4, FHIP1A, TGFBI,
SMYD1, JPH2, LPP, PDGFRA, FDX1P1, KDELR3, NBEAL2, BRD7P4, SLC2A9, ITGA8, HNRNPA1P17, TACR1, AFAP1L2, OLFML1, IL33, HSPD1P11, RNF43, UGT1A8, MUC13, FPR3, BNIP3P8, NDUFB4P1, TBX3, DEFA5, PRRG2,
TFEC, SLC36A1, SEMA6D, PLEC, FERMT1, HSPA8P19, MOGS, OMP, POU5F1P5, BMP4, DEPDC7, TGFA, LAMB1, COL22A1, H2AC8, DEFA6, ABCC13, COL7A1, LPGAT1, CXCL5, PDE1C, IL1R1, TM4SF18, ARHGAP32, CYP4F12,
ANGPTL2, S100A16, ARL14, UNC5CL, ALDH1B1, TLR4, API5P2, MUC12, TMEM51, DDX3P1, CYP7B1, TAS2R50, C1orf116, ODAM, APOBEC1, ABCG5, RBMX2P1, CACNA1H, KCNK5, EGLN3P1, MICALL2, CHST15, H4C1, COL16A1, SEMA3C,
SACK1E, SHLD2P2, ADH1B, SGCD, SLC2A7, SH3BP4, KBTBD11, SH3D19, IGLV2-14, ILF2P1, EPB41L4B, NANOGP2, GLCE, H4C2, COL6A1, RASL11A, FLVCR2, RNF152P1, MEP1B, TAS2R13, ADH1C, NYNRIN, MYRF, REEP6, CMPK2,
TSPAN12, SMARCE1P1, TMCC3, H4C9, GIMAP6, ENPP7P12, ANGPTL3, MAST2, CCL20, KIF12, H3C7, TM4SF5, DAB2IP, DEPDC1, ACY1, ABCC6P2, NAT8B, GBP3, OPLAH, MGAT3, MGAT4B, ADAMTS9, TMTC2, MTARC2, LTBP1,
PLPP6, CNN1, DCN, HABP2, LTF, CA8, KIAA1671, MFAP4, OIT3, ENPP7, PDSS1, ACTG2, SEMA6A, RHPN2, TBX2, IL1R2, PTPRR, TMEM14EP, IFNK, PKDCC, ENPP7P4, NR3C2, AHNAK, CXCL13, PCDH18,
MAPK6P3, CLDN15, NKD1, NLRP6, CXCL3, HDAC1P1, H2BP1, SAMM50P1, LRRC31, TDRD5, H2BC12L, CAPN13, COL6A3, ASB2, MEIS3P2, INSYN2A, CA7, TPSG1, PCK2, COL5A1, SPINK1, SCARA3, C1QA, MTND5P26, ATP8B1,
PDE2A, GJA5, PRKG1, PHB1P8, LYPD8, ABCC6, MPEG1, LRP4, MYO1E, FBP1, FMO1, SMG1P1, SI, TGFBR2, ADGRF5, A2M, PHOX2A, SFR1P1, PYY, CLRN3, KARS1P1, HPSE2, PCSK9, SEMA3F, FABP4,
MEIS3P1, VILL, ADAMTS19, FILIP1L, DOCK1, DDX18P5, TLN2, CCL25, ACKR4, CES1, DMD, CYP11B1, HAPLN4, RIPK4, FLRT3, THBS1, KL, TMPPE, RSPO2, EMILIN3, SLC2A5, C1QBPP2, OR2A7, H3C15, HTR3E,
CFH, NSG2, MST1P2, HAND1, ZNF469, TIGD2, FOLH1, MUC2, NR1I2, HBB, RAMP2, CYBB, GPA33, OVOL2, NPNT, BAIAP2L2, EFNA1, CRYL1, GAPDHP49, CBLC, ABCC2, YBX1P3, DSP, NTN1, IL17B,
ITGA7, LRP5, LCN2, UCN3, HMGCS2, FCGRT, CRYBG3, GJA1P1, ATRN, CORO2A, PHB1P15, TMT1B, RNFT1P2, FSTL1, RARRES2, CCL15-CCL14, CCR9, MTND4LP13, SPTLC1P1, SDCBP2, PIRT, TPM3P7, CYP4F2, CSF3, SNRPGP4,
C4A, ZBTB45P2, ERLN, VSIG4, KIF26A, GRAMD1B, PLLP, IHH, TCN2, ATP13A4, CCN2, ADH6, THUMPD3P1, CEL, NEURL1B, LRRC75B, SNX7, ACP2, SMIM31, TST, TEAD1, SLC17A4, PROX1, CXCL8, AQP3,
EPHA2, ACADS, ESRP1, PLEKHA7, PRR15L, CHRM2, H3C10, B3GNT3, POU2AF3, PTGER4, ADGRG7, CEACAM1, GJB1, MADCAM1, TRIL, ACVRL1, TAS2R30, GALNT12, BOC, SPRED1, MAGI3, TSPYL6, SLC25A15, ANXA4, KDR,
H1-5, DLL1, ADCY6, TRPC7, TPH1, ADGRL4, PHYHIPL, LIPG, CAP2P1, LAMB2, ZNF33BP1, RPS26P4, IGKV1-39, SELP, LAMC2, SQOR, PRDM1, IMPA1P1, RPL41P2, PDX1, ATP8A1, HBEGF, ARHGAP42, NECTIN3, AOC1,
ANO5, MS4A4A, ANK2, GUCY2GP, ELL3, TGFB3, NOSTRIN, KRT12, PLCB3, ARHGAP18, S100A8, TMEM74B, ARHGEF25, GNG12, PIGFP2, AQP7, CFI, IL13RA1, SULT1B1, SH3RF3, HTR2B, PDE1A, C1QTNF3, SEMA3B, HSPB7,
COL1A2, RET, AZGP1, UGT1A10, ACP5, MST1L, POSTN, FOXF2, SCN7A, HEPH, RMDN2, GGT2P, B3GNT5, LRBA, TBC1D16, FBLN1, PDK3, NHSL3, CAPN6, THBD, MNMIP1, VAV2, UBE2L2, ARHGEF17, SF3A3P1,
ANPEP, RPL7L1P9, CNKSR1, GPR39, RAB17, SOX6, GGT3P, SULT2A1, GCNT1, CEP170B, SDC1, SAA1, SPRR3, DACT2, NFATC4, IFT70A, PIP5K1B, PARD3, USP43, UGT2B7, RETSAT, MBNL3, CELP, APOA1, ALAS2,
RALGAPA2, H2BC5, PKHD1L1, CLCA1, GCNT3, WNT11, NHERF4, GABRE, CNOT12, CDC42BPG, SHB, OTOP3, SLC27A4, KLHL13, BMP2K, ATP1B1P1, HHIP, NXPE1, LHX6, OLFML3, PHOX2B, IGLV3-19, DNAJC22, CSPG4P11, CRACD,
GUCY1A1, ARHGAP27, FMOD, XKRX, TRHDE, HSD3B1, SDK1, CCT4P2, RNF169, LIFR, ARL5B, TRAF4, NUDT12, SELENOI, ALS2CL, SLC6A19, KCNE3, KRT18P31, PLA2R1, SCUBE2, ALDH18A1, RPL7P14, EEF1A1P32, ARHGEF10L, AGMO,
ABCB1, HPGDS, FGFR3, ZBTB45P1, MMP14, EMILIN1, CSNK1G2P1, RAB20, BARX2, ENTPD8, MOXD2P, ALPI, SLC38A11, PPARG, CEACAM20, AFM, NCKAP1, CAPN8, CEP55, TRPC6, TAC3, PLEKHS1, TMEM144, ABI3BP, EPS8L3,
PLEKHH1, CSPG4, ARHGEF35, GPR52, PTPN3, IL6STP1, SLC13A2, EFNA2, CXCL1, FBXO32, PRDX3P4, CD1D, AMER1, ALKAL2, SST, RHOBTB1, SLITRK6, TBC1D2, VIL1, SLC6A8, TMEM45B, KIF13B, RBM17P2, INPP5A, LRIG3,
HSD3B2, SPINK4, RAB25, BRINP3, ACSS2, ASAH2, PRELID2, OAT, ANO7, CILP, BIVM-ERCC5, TRIM31, CA3, ACTA2, TANC1, XK, DACT1, NR0B2, MMP28, ITGB6, RASIP1, PTPRK, PLPP1, IGKV4-1, IL7,
HNRNPRP1, CTNND1, THSD4, LY75, KIRREL1, PXDC1, MMP1, FUOM, ADGRG3, PTPRH, PLEK2, LYVE1, H2BC6, SOWAHA, TDO2, ISLR, FGA, MEDAG, H4C5, TSPAN9, ABCD1, FMO6P, SMG1P5, CES2, SUCLG2,
RBBP4P2, REG3A, ERAP1, HSD3BP2, FIBIN, ITPR3, CROT, SPRY2, ESRP2, CYS1, KIAA1755, MT-TP, AQP8, MEOX1, UGT1A4, TRIM10, KCNT2, PTPRG, THSD7B, DAAM2, MAB21L2, SNX18P9, HIC1, HMCN1, YAP1,
FRMD3, PKHD1, ANXA3, H2AC16, TAS2R19, MS4A6A, POGLUT2P1, IGKC, TM4SF20, ABCA5, C1R, TMEM82, COL6A2, LLGL2, MID1, KALRN, TEAD3, PFKFB4, CDX1, GRAMD4P7, ZNF460, RPL6P12, DACH1, PRDX2P3, TLR2,
PLBD1, RASL12, H3C4, SLC5A4, PRUNE2, PNPT1P1, CCSER1, SLC12A7, SERPINA4, MAN1A1, ZNF300P1, SLC9A2, RPL31P20, MYZAP, CD14, ASL, TMEM229A, AGPAT2, MAPK13, HOXB4, PLAT, GALNT5, SEMA4G, GATM, TRIM15,
H2BC18, LIPF, CALCRL, PCK1, NEUROG3, GHRL, CGN, AFDN, CASP1, SLC6A20, TRIM63, ANGPTL7, C3orf85, ADCY4, LURAP1L, SYT13, VCAM1, HMGB3P14, AGMAT, MYL9, RGS1, GCOM1, PTGS2, SLC19A3, IGKV1D-33,
ACE2, ADAMTS12, KLF4, SLC15A1, SLC5A7, APOLD1, DOCK9, MTND5P25, MAN2A1, AFP, GMDS, HAAO, CBLN2, PWWP3B, GALE, APOB, PCDH7, TRIB1, ARHGEF34P, H4C14, ABHD14A-ACY1, MAMDC2, MTND4P32, PPIC, KCNJ8,
FAM3D, FABP1, LHFPL2, SGK2, MAOA, GPR153, PLA2G12B, SOWAHB, BTF3P12, CLDN5, CRAT, CCL11, BAIAP2L1, TMEM54, CHRM3, RSU1P3, PCDH12, P2RY1, STARD13, FLNC, ANXA13, COL10A1, NCR3LG1, PTPN2P1, DGAT1,
THAP12P7, SYTL5, MYO1A, CD163L1, TMPRSS4, OLFM4, SLC10A2, PTPRF, SLC6A4, SEC24A, PI15, CHCHD3P2, MROH9, SLC25A20, MKI67, ADAMDEC1, PLA2G4A, LYPD6, PRELID1P3, RNF224, CILK1, HSPB8, ACSL5, RAVER2, COL4A5,
ADCY9, HMCN2, TRPM5, OR7E126P, H3C2, RTL1, FUT6, GNAT3, DAB1, EFNB2, GOLM1, SPAM1, NSUN7, DUOXA2, SLC24A3
